Organism: Homo sapiens
Source: Enrichr library PanglaoDB Augmented 2021
Set type: marker genes of a cell type
Resource: https://panglaodb.se/

Genes (100):
ABCG4, ACTL6B, ADGRA1, ADGRB2, APLP1, ARHGAP39, ASIC2, ASTN1, B4GALNT4, BCAN, BRINP1, BRSK1, BSN, C11orf87, CACNG7, CADM4, CAMK2N2, CAMKV, CASKIN1, CCDC177, CDK5R2, CELF3, CELSR2, CERS1, CKB,
CLIP3, CLVS2, CNIH2, CNTN2, CRHR1, CSPG5, CTXN1, DNER, EFNB3, ELAVL3, FAIM2, FBLL1, GAD1, GAP43, GNG3, GRIA2, GRIN1, GRM5, HPCA, HRH3, INA, JPH3, KCNC1, KCNQ2, KIF1A,
KIF5A, LINGO1, LRRC4B, LY6H, MAP6, MAPK8IP1, MMD2, MPP2, NCAN, NCDN, NDRG4, NGB, NLGN2, NXPH1, NYAP1, OPCML, PCDH8, PHYHIP, PIANP, PNCK, PPFIA3, PRKCG, PRR36, PSD2, RIMS4,
SCAMP5, SCRT1, SHISA7, SLC32A1, SLC6A9, SLC8A2, SLITRK1, SMIM45, SNAP91, SNCB, SPTBN2, SRRM3, STMN2, STXBP1, SULT4A1, SYN1, TAGLN3, TMEM151A, TMEM151B, TMEM179, TMEM198, TMEM59L, TTBK1, TUBB2B, VSTM2B

Gene list: Glycinergic Neurons
